# MP_DECREASED_DIAMETER_OF_LONG_BONES

Organism: Mus musculus
Source: MSigDB 2026.2.Mm, Mammalian Phenotype Ontology

reduced width of the cross-sectional distance that extends from one lateral edge of a long bone, through its center and to the opposite lateral edge

Members (22):
Cacna1s, Lrp5, Flnb, Col1a1, Notch2, Itln1, Bmp5, Igfals, Ptpn2, Col12a1, Cant1, Runx3, Tbx15, Klf10, Egr2, P2rx7, Phex, Asap1, Il6st, Irak3, Lgi4, Runx2

Exact source: MP:0008150
